Organism: Homo sapiens
Source: Harmonizome dataset GO Molecular Function Annotations 2023
Set type: molecular function
Association: gene-molecular function associations from curated gene annotations
Measurement: association by literature curation

Genes (15):
- ABHD3 (abhydrolase domain containing 3, phospholipase)
- LCP1 (lymphocyte cytosolic protein 1)
- LIPC (lipase C, hepatic type)
- LIPG (lipase G, endothelial type)
- PLA2G15 (phospholipase A2 group XV)
- PLA2G4B (phospholipase A2 group IVB)
- PLA2G4C (phospholipase A2 group IVC)
- PLA2G4D (phospholipase A2 group IVD)
- PLA2G4E (phospholipase A2 group IVE)
- PLA2G4F (phospholipase A2 group IVF)
- PLAAT1 (phospholipase A and acyltransferase 1)
- PLAAT2 (phospholipase A and acyltransferase 2)
- PLAAT3 (phospholipase A and acyltransferase 3)
- PLAAT4 (phospholipase A and acyltransferase 4)
- PLAAT5 (phospholipase A and acyltransferase 5)

Gene set: phospholipase A1 activity
Catalysis of the reaction: phosphatidylcholine + H2O = 2-acylglycerophosphocholine + a carboxylate. (Gene Ontology, GO_0008970)
Link: http://amigo.geneontology.org/amigo/term/GO:0008970
